# hydrolase activity, acting on carbon-nitrogen (but not peptide) bonds

Organism: Mus musculus
Source: Gene Ontology annotations
Aspect: molecular function
Evidence codes: IBA biological aspect of ancestor; IDA direct assay; IEA electronic annotation; ISO sequence orthology

Catalysis of the hydrolysis of any carbon-nitrogen bond, C-N, with the exception of peptide bonds.

Genes annotated directly (2):
- Aadac (arylacetamide deacetylase): enables, IDA (has input flutamide; has input phenacetin) PMID:22207054; ISO; IEA
- Naaa (N-acylethanolamine acid amidase): enables, ISO; IBA

Genes annotated directly: enables, IEA (10):
- Amdhd1 (amidohydrolase domain containing 1)
- Amdhd2 (amidohydrolase domain containing 2)
- Cad (carbamoyl-phosphate synthetase 2, aspartate transcarbamylase, and dihydroorotase)
- Crmp1 (collapsin response mediator protein 1)
- Dpys (dihydropyrimidinase)
- Dpysl2 (dihydropyrimidinase-like 2)
- Dpysl3 (dihydropyrimidinase-like 3)
- Dpysl4 (dihydropyrimidinase-like 4)
- Dpysl5 (dihydropyrimidinase-like 5)
- Gda (guanine deaminase)

Further genes annotated to more specific terms (113):
Fhit, Oplah, Ndst4, Arg2, Padi4, Mthfd2, Sirt4, Adad1, Acer3, Ctps1, Cdadc1, Nadsyn1, Dclre1a, Pglyrp4, Pigl, Afmid, Cat, Pglyrp3, Ngly1, Nit2, Adar, Acr, Sirt1, Upb1, Mapda,
Ndst2, Rida, Ampd3, Acer2, Pdf, Sirt5, Adarb1, Klk1b11, Park7, Adarb2, Pter, Atic, Lacc1, Gls2, Ndst1, Apobec2, Pglyrp1, Hint3, Hdac7, Gls, Hdac11, Hdac1, Btd, Vnn3, Padi3,
Sirt6, Padi2, Pycr3, Asah2, Dclre1b, Asrgl1, Hdac5, Tgm2, Arg1, Agmat, Aga, Adat1, Gnpda1, Asah1, Zbp1, Pglyrp2, Apobec3, Ampd1, Hdac2, Pm20d1, Hdac8, Sirt2, Hdac6, Nit1, Ddah1,
Mblac2, Qrsl1, Ndst3, Dpep1, Apobec1, Aspa, Hdac9, Acy1, Adad2, Dctd, Ntaq1, Ada, Hdac4, Naalad2, Hint2, Acer1, Faah, Asns, Mthfd2l, Klk1, Hdac10, Ntan1, Vnn1, Adat2, Allc,
Cda, Hint1, Mthfd1, Klk1b5, Gnpda2, Acy3, Gch1, Aicda, Padi1, Ampd2, Hdac3, Aspg, Urah

Identifier: GO:0016810
Parent terms: is a hydrolase activity
Child terms with annotated genes: hydrolase activity, acting on carbon-nitrogen (but not peptide) bonds, in linear amides (72); hydrolase activity, acting on carbon-nitrogen (but not peptide) bonds, in cyclic amides (14); hydrolase activity, acting on carbon-nitrogen (but not peptide) bonds, in linear amidines (9); hydrolase activity, acting on carbon-nitrogen (but not peptide) bonds, in cyclic amidines (27); deaminase activity (26)
